Disease: developmental and epileptic encephalopathy 58
Species: Xenopus tropicalis
Database: Alliance of Genome Resources disease annotations
Description: A developmental and epileptic encephalopathy characterized by onset in the first days or months of life of infantile spasms and refractory seizures, global developmental delay, and impaired intellectual development that has material basis in heterozygous mutation in the NTRK2 gene on chromosome 9q21.
Identifier: DOID:0080285
Synonyms: DEE58; early infantile epileptic encephalopathy 58; EIEE58
Parent terms: is a early infantile epileptic encephalopathy; is a autosomal dominant disease; is a developmental and epileptic encephalopathy
Evidence codes: IEA electronic annotation

Associated genes (1):
- ntrk2 (neurotrophic receptor tyrosine kinase 2): implicated via orthology, IEA based on NTRK2 (Hsa)
